# normal vacuolar tryptophan level

Organism: Schizosaccharomyces pombe
Source: PomBase single-locus phenotype annotations

A cell phenotype observed in the vegetative growth phase of the life cycle in which the amount of tryptophan measured in the vacuole is normal (i.e. indistinguishable from wild type).

Genes whose perturbation gives this phenotype (2):
- atg22 (vacuolar amino acid transmembrane transporter Atg22): atg22delta (deletion, Substance quantification) PMID:21307582
- vma1 (V-type ATPase V1 domain-containing subunit A): vma1delta (deletion, Substance quantification) PMID:19734666

Identifier: FYPO:0001634
Synonyms: normal level of tryptophan in vacuole; normal vacuolar tryptophan level during vegetative growth
Parent terms: is a normal level of substance in vacuole; is a normal cellular tryptophan level
